microRNA set: negative regulation of pancreatic A cell differentiation (GO:2000227)
Species: Mus musculus
Database: miEAA, GO Annotations indirect mature

microRNAs (5):
mmu-miR-23b-3p mmu-miR-146a-5p mmu-miR-7b-5p mmu-miR-9-5p mmu-miR-1a-3p
